Gene list: terminus
Species: Homo sapiens
Database: Harmonizome dataset GeneRIF Biological Term Annotations
Set type: biological term
Association: gene-biological term associations from literature-supported statements describing functions of genes
Measurement: association by literature curation

Genes (480):
ABCA1 ABCA4 ABCB1 ABCC1 ABHD5 ABL1 ACBD6 ACER2 ACKR2 ACTR2 ACTR3 ACVR1B ADAMTS13 ADCY8 ADGRG1 ADORA1 ADORA2A ADRA1A ADRB2 AGT AICDA AIRE AKT1 ALOX5 AMELX
ANXA2 AP1M1 APBB1 APEX1 APOA1 APOB APOBEC3B APOBEC3G APP AQP1 AQP5 ARPC2 ARRB1 ARRB2 ATAD2 ATG4A ATM ATP1A2 ATP2A1 BAG2 BAK1 BAX BCAP31 BCHE BCL2A1
BCL9 BEST1 BLOC1S2 BRCA1 BST2 BTK C5 C5AR1 C7 CACNA1A CACNA1C CACNA1D CALCOCO1 CALCR CALM1 CAMK2G CAPN1 CASP6 CASP8 CASR CBLC CCL2 CCNA2 CCNB1 CCR2
CCR5 CDC20 CDC27 CDC34 CDC37 CDC6 CDC7 CDCA5 CDK1 CDKN1A CFTR CHM CHRM3 CKAP2 CLCN1 CLSPN COL17A1 CORO1C CREB3L1 CREBBP CRHR1 CSF2 CSK CSNK2A1 CTCF
CTDP1 CTNNB1 CTNND1 CX3CL1 CX3CR1 CXCL11 CXCL12 CXCR1 CXCR2 CXCR3 CXCR4 CYP24A1 DBF4 DCLRE1B DCLRE1C DDR1 DGAT2 DIAPH1 DIAPH3 DNMT1 DOK6 DPYSL2 DRD1 DRD5 E2F1
E2F2 E2F3 ECT2 EGFR EID1 EIF3M EIF4EBP1 EIF4G1 ELN EME2 EP300 ERAP1 ESR1 ESR2 ETV6 EXOSC10 EXOSC9 F2 F2R F8 FANCA FANCD2 FANCE FAS FASLG
FBN1 FBXW7 FGF1 FGF19 FGF2 FGF21 FGF23 FGFBP1 FGFR2 FKBP1B FLT1 FN1 FOS FOXM1 FSHR FTL FXN FZR1 GABBR2 GBF1 GCGR GDF15 GHR GJA1 GJA4
GJA8 GJB2 GLI1 GLP2R GMFG GNAS GOLGA2 GPBAR1 GPER1 GRIA4 GRID2 GRIN1 GRK2 GRM5 GRP GSK3B GTF2E2 GTF2F1 H2AX HCN4 HDAC1 HDAC2 HDAC3 HDAC6 HOXA9
HPSE HSP90AB1 HSPA5 HSPA8 HSPBP1 HTR2B HTRA2 IBSP IER3 IFIH1 IFT80 IGF1R IKBKG IL2 IL2RA ILF3 INHA INS INTS11 INTS9 IPO4 IRS1 ITSN1 JAG1 JAK2
JAK3 JUN KCNB1 KCND2 KCNE2 KCNE3 KCNH2 KCNIP2 KCNJ11 KCNJ12 KCNJ3 KCNJ6 KCNK1 KCNK3 KCNK9 KCNMA1 KCNN4 KCNQ1 KEAP1 KHSRP KITLG KLB KMT2A LACRT LARP1
LCMT1 LHCGR LTF MAP1LC3B MAP2K1 MAP2K4 MAPK10 MAPK14 MAPK3 MAPK6 MAPT MAVS MC2R MCL1 MDC1 MDM2 MEF2C MIIP MIR218-1 MITF MLANA MOCS3 MPG MSX1 MUC2
MUS81 MYBPC3 MYC MYLK NAA10 NBN NDC80 NDUFA13 NEDD4 NHERF1 NHLRC1 NOS1 NOX4 NOX5 NPHS2 NPR2 NR0B2 NR1I3 NR3C1 NTHL1 NTRK3 NUMA1 NUP153 NUP85 NUS1
OBSCN ODC1 OPRM1 ORAI1 P2RY1 P2RY4 PARD3 PARD6A PARL PCOLCE2 PDCD6IP PDGFRA PDX1 PEX5 PGAM5 PIK3R3 PILRA PINK1 PKD2 PKP1 PLAGL1 PLAUR PLEC PLG PLK1
PLN PNPLA2 PNPO POLA1 POLB POLK POM121 POT1 PPL PPP1CB PPP1R12B PPP1R13L PRKAB1 PRKCZ PRKG1 PRL PRMT8 PRNP PRSS1 PSEN1 PSENEN PSIP1 PSMC4 PSMC5 PTEN
PTGDR2 PTH PTH1R PTK2B PTPN3 PTPN6 PTPN9 PUS1 RAB5A RAF1 RAG2 RAMP1 RAMP2 RAMP3 RAN RANGAP1 RB1 REM1 RET REV1 REV3L RGS2 RGS6 RHOA RIMS1
RNASE2 RNASEH1 RND3 ROCK2 RTN4 RUFY3 RUMY1 RYR2 S100A1 S100A10 S1PR1 SCIN SCN5A SCNN1A SEC23A SEC24C SELL SELP SELPLG SERPINF2 SIRT3 SLC12A2 SLC13A1 SLC22A6 SLC25A25
SLC28A3 SLC2A1 SLC3A2 SLC4A1 SLC4A4 SLC5A1 SLC6A2 SLC6A3 SLC9A3 SMAD2 SMAD3 SNAP25 SNCA SNIP1 SNTB1 SOD1 SP1 SPIN1 SRC SRP68 SRP72 STAG2 STAT3 STIM1 STIM2
STUB1 STX1A SUMO1 TACR1 TAF1 TAP1 TBC1D8 TBK1 TCF7L2 TCL1A TERF1 TERT TGFB1I1 TGFBR2 TLR3 TMBIM6 TMEM243 TMPO TNNI3 TOP1 TP53 TP63 TP73 TPM1 TRIM32
TRPA1 TRPC1 TRPC4 TRPC4AP TRPM2 TRPM3 TRPM4 TRPM8 TRPS1 TRPV1 TTK TTN TWIST1 UBE2N UBE2W UBE3A UNG USH2A VANGL1 VCP VDR VEGFA VIPR1 VWF WASH6P
XPO1 XRCC5 YWHAZ ZBED1 ZDHHC17
